MEOX2 (mesenchyme homeobox 2)
Homo sapiens, DoRothEA, low-confidence levels D and E

Confidence scale: A (highest, curated) to E (lowest, predicted from motifs or co-expression)

Confidence E, positive mode of regulation (1065):
A2M, ABCA10, ABCA8, ABCA9, ABCB4, ABCG5, ABI3BP, ABLIM1, ACAD9, ACE, ACSM4, ACSS2, ACTA2, ADAD1, ADAM20, ADAM33, ADAMTS10, ADAMTS12, ADAMTSL3, ADD1, ADGRA2, ADGRB3, ADGRF5, ADGRG2, ADGRL3,
ADIPOR1, ADRA1D, AFAP1L2, AFF3, AGMO, AGPAT5, AGR2, AGR3, AGTR1, AHNAK2, AHR, AK5, AKAIN1, AKR1C4, AKR1D1, ALAS2, ALDH1A2, ALX4, AMELY, AMOTL2, ANGPT1, ANGPT4, ANGPTL2, ANGPTL5, ANGPTL7,
ANK2, ANKIB1, ANKRD18A, ANKRD29, ANKRD55, AOC3, APLNR, AQP1, ARHGAP15, ARHGAP20, ARHGAP29, ARHGDIB, ARHGEF10, ARHGEF25, ARHGEF40, ARHGEF6, ARL13A, ARMCX1, ARMH4, ASB10, ASB14, ASB9, ASCC1, ASPA, ASPM,
ASPN, ATL1, ATP1B2, ATP2A3, ATP5F1E, ATP5PF, ATP6V0D2, AVPR2, B4GALNT1, BBS1, BBS9, BCAM, BCAR3, BHLHE22, BLOC1S5, BLOC1S6, BLTP2, BNC2, BOC, BST1, BST2, BTBD18, BTBD3, BTN3A1, BTN3A2,
BTN3A3, C12orf60, C14orf93, C16orf78, C1orf115, C1QTNF2, C1QTNF3, C1QTNF7, C7orf33, CA1, CAB39L, CADM3, CALD1, CALHM2, CALHM5, CAP2, CAPN6, CAPRIN2, CARD16, CASQ2, CAV1, CAV2, CAVIN1, CAVIN2, CAVIN3,
CC2D2A, CCBE1, CCDC102A, CCDC102B, CCDC106, CCDC3, CCDC80, CCDC81, CCM2L, CCNB3, CD34, CD40LG, CDH10, CDH11, CDH13, CDH19, CDH5, CDH6, CDIN1, CDK5RAP2, CDKAL1, CDKN1A, CDKN2A, CDO1, CDON,
CEACAM21, CEP112, CEP135, CEP152, CEP41, CEP57L1, CEP68, CEP85, CERCAM, CFD, CHD7, CHN1, CHRDL1, CHRNA9, CHRNB4, CHST14, CKMT1A, CKMT1B, CLDN17, CLDN8, CLEC14A, CLEC3B, CLEC4F, CLIC5, CLSTN2,
CLTRN, CMPK2, CMTM5, CNN1, CNPY4, CNRIP1, CNTLN, CNTROB, COBLL1, COCH, COL10A1, COL11A1, COL15A1, COL1A2, COL21A1, COL3A1, COL6A1, COL6A2, CORO2B, COX4I2, COXFA4L2, CPE, CPEB1, CPEB4, CPED1,
CPXM2, CRHBP, CRIP2, CRISPLD1, CRLS1, CRMP1, CST5, CST7, CSTF3, CTDP1, CTSO, CUL3, CWC22, CX3CL1, CX3CR1, CXCL12, CYP2U1, CYP39A1, CYP4F12, CYP4V2, CYP4X1, CYRIB, CYS1, CYTH3, CYYR1,
CZIB, DACH1, DACT1, DAD1, DCBLD1, DCC, DCN, DDAH2, DDOST, DENND2A, DENND5B, DEPDC1, DFFA, DICER1, DIPK2B, DISP1, DIXDC1, DKK2, DLC1, DLEU7, DMAC2, DMD, DNAH9, DNAJB4, DNAJC16,
DNM3, DOCK10, DOCK7, DOK6, DPH1, DPT, DPY19L2, DPYSL2, DPYSL3, DRD1, DST, EBF1, EBF2, EBF3, ECM2, ECRG4, EDA, EDEM2, EDIL3, EDNRA, EEIG2, EFCC1, EFEMP1, EFHD1, EFS,
EGFLAM, EHD2, EID3, EIF4ENIF1, ELAVL4, ELK3, ELN, EMCN, EML1, EMX2, ENTPD3, ENY2, EPB41L2, EPDR1, EPHA3, EPHA5, EPHB3, EPM2A, EPOP, EQTN, ERAP1, ERBB4, ERC2, ERG, ERG28,
ESAM, ESD, ESR1, ETNK1, ETV1, ETV6, EVX1, EWSR1, EYS, F10, FAABTP, FABP4, FAM117A, FAM13C, FAM162B, FAM171B, FAM180A, FAM180B, FAM181B, FAM24A, FANCI, FAT1, FAT3, FAT4, FBLN2,
FBXL2, FBXL7, FBXO17, FCER1A, FCGBP, FEZ1, FEZF2, FGF1, FGF10, FGF12, FGF14, FGF9, FGFR1, FHL5, FIBIN, FIGN, FILIP1L, FIZ1, FKBP7, FKBP9, FLNC, FLRT2, FLT3LG, FMO1, FMO2,
FOLH1, FOXA1, FOXC2, FOXD1, FOXD3, FOXP2, FOXS1, FREM1, FRMD4A, FRMD6, FRMPD4, FRY, FRYL, FRZB, FXYD1, FXYD6, FXYD6-FXYD2, FZD1, FZD2, GAB1, GAL3ST4, GALM, GALNT16, GAS1, GBP4,
GCK, GDF5, GDF6, GEMIN6, GHR, GIMAP2, GIPC2, GIPC3, GJB6, GJC2, GLI1, GLI2, GLIS3, GLO1, GLT8D2, GLYATL3, GMEB1, GNAI1, GNAZ, GNG11, GNG2, GNS, GPC3, GPER1, GPHN,
GPR15, GPR152, GPR161, GPR171, GPR176, GPX8, GRAP2, GRIK3, GRK5, GSTM5, GUCY1A1, GUCY1A2, GUCY1B1, GUF1, GULP1, H2BC13, H2BC21, H3-5, H3C10, HAAO, HACD4, HACE1, HARS2, HAS1, HDAC1,
HEBP1, HELT, HEPH, HEY2, HHIPL1, HLA-DRB1, HLX, HMCN1, HMCN2, HMGCLL1, HMGN1, HNMT, HOXA4, HOXD8, HOXD9, HP1BP3, HRH1, HRNR, HSD17B6, HSPA12A, HSPA12B, HSPA9, HSPB2, HSPB6, HTRA1,
HVCN1, IFI27, IFI44, IFI44L, IFIT1, IFIT2, IFIT3, IFTAP, IGF2, IGFBP5, IGFBP7, IGIP, IGSF10, IGSF5, IL16, IL17D, IL17RD, IL33, INMT, IQGAP2, IRAG1, ISG15, ISLR, ISLR2, ISYNA1,
ITGA7, ITGB1BP1, ITGBL1, ITIH5, ITM2A, ITPRID2, JAG1, JAM2, JAM3, JAZF1, KATNA1, KATNAL1, KATNBL1, KCND2, KCNJ8, KCNN3, KCNS1, KCNT2, KCTD12, KDM1B, KHDC1L, KIAA1755, KIF17, KIF21A, KIF3A,
KIF3C, KIFC3, KITLG, KL, KLF2, KLF8, KLHL23, KLHL30, KLHL33, KLRG1, KLRK1, KPNA6, KRT10-AS1, KTN1, LAMA4, LAMB4, LARS1, LBH, LCP1, LDB2, LGALS1, LGI4, LGR4, LHFPL6, LHX6,
LIMCH1, LIMS2, LIX1L, LMOD1, LOXHD1, LPAR1, LPAR5, LRBA, LRP1, LRRC17, LRRC19, LRRC75A, LRRN4CL, LRRTM3, LTBP2, LTBP4, LURAP1L, LYPD6, LYRM7, MAB21L1, MACF1, MAF, MAML3, MAMSTR, MAOB,
MAP2, MAP2K7, MAP4K5, MAPRE2, MARCHF9, MARCKS, MARVELD1, MATN2, MBNL2, MBTD1, MCC, MCM3AP, MCTP2, MCU, MED13, MEF2C, MEGF10, MEI1, MEIG1, MEIKIN, MEOX1, MEST, METAP1D, MEX3B, MFAP4,
MGP, MIR1915HG, MKX, MLLT3, MMP10, MMP11, MMP16, MMP28, MMP3, MMP9, MMRN2, MORN5, MPDZ, MPZ, MRGPRF, MRGPRX1, MRPL11, MS4A3, MSRB3, MT1X, MTARC2, MTIF3, MTMR2, MTUS2, MUC7,
MXRA8, MYCT1, MYF5, MYH10, MYH11, MYH2, MYLK4, MYOZ3, MYRIP, NAA50, NAALAD2, NADK2, NALF1, NAP1L3, NASP, NBAS, NCK1, NCKAP5, NCOA3, NDN, NDNF, NDST4, NEMF, NEXN, NF1,
NFASC, NFIB, NFIX, NFKB1, NGF, NGLY1, NHERF4, NHSL2, NID2, NKX6-3, NLGN2, NMNAT2, NMT2, NOTCH3, NOVA1, NOX4, NPR3, NPVF, NQO1, NR2F2, NR3C1, NR3C2, NRIP2, NRN1, NRP1,
NRP2, NSA2, NSD1, NT5C1B-RDH14, NT5C3A, NTM, NTN1, NTN4, NTNG1, NTRK2, NXNL2, OAS2, OAS3, OAZ2, OGN, OLFM3, OLFML1, OLFML2A, OLFML2B, OMD, OPCML, OR10AG1, OR13A1, OR2A1, OR51E1,
OR52I1, OR52N5, OR5B12, OR5H15, OR6C2, OR7D4, OR7E24, OR8G1, OSR1, OTOP3, OXR1, P2RY1, PAGR1, PALM, PAMR1, PARD3B, PATJ, PBX2, PCDH12, PCDH18, PCDH19, PCDH7, PCDHA10, PCDHGA3, PCDHGB2,
PCDHGB7, PCIF1, PCOLCE2, PCSK2, PDE1A, PDE1C, PDE3A, PDE4C, PDE5A, PDE7B, PDE8A, PDGFRL, PDZRN4, PEAR1, PFKP, PGM5, PGR, PHLDB2, PI16, PIP4P2, PITPNC1, PKD1L1, PKNOX2, PLA2R1, PLAC9,
PLAGL1, PLAGL2, PLCB1, PLCB4, PLCE1, PLD5, PLEKHA6, PLPP7, PLPPR4, PLS3, PLSCR4, PLXNA4, PM20D2, PNMA8B, PODN, POGLUT2, POGLUT3, POU2F1, PPP1R12B, PPP1R3G, PPP2R2B, PRDM16, PREX2, PRICKLE1, PRKG1,
PRM1, PRMT2, PRRG3, PRRX1, PRRX2, PRSS35, PSMB9, PSMD10, PSME3IP1, PTGDR, PTGIS, PTN, PTPN12, PTPRN2, PTPRQ, PTPRR, PUM2, PYDC2, PYGM, PZP, QPCT, R3HCC1, RAB23, RAB27B, RAB9B,
RABGAP1L, RABGGTA, RAG1, RAI14, RAMP2, RANGRF, RARRES2, RASL12, RASSF9, RBBP8, RBFOX2, RBM17, RBM20, RBM24, RBMXL3, RBP3, RCAN2, RCBTB2, RECQL5, REEP2, REEP5, REM1, RERG, RERGL, RFTN2,
RFXANK, RGMA, RGS11, RGS5, RGS6, RGS7BP, RHOJ, RIMBP2, RNF182, RNF32, ROBO3, ROGDI, RSAD2, RSPH9, RUNX1T1, RXRG, S100A4, S100B, SAMD9, SAMD9L, SANBR, SAP30BP, SASH1, SBF2, SBSPON,
SCAI, SCARA3, SCML1, SCN1A, SCN2B, SCN4B, SCN9A, SCRN1, SEC13, SEMA3D, SEMA4D, SEMA5A, SEMA5B, SEMA6D, SEPTIN4, SEPTIN7, SERPINA3, SERPINI1, SERTAD4, SFRP2, SFRP4, SGCD, SGCE, SGCG, SGPP1,
SH2D4B, SH3BGRL, SH3BP5, SH3TC2, SHISA3, SHMT1, SHOX2, SIDT1, SIX1, SLAIN2, SLC10A6, SLC11A1, SLC12A1, SLC13A3, SLC15A5, SLC16A2, SLC17A7, SLC1A3, SLC1A7, SLC25A5, SLC29A1, SLC38A4, SLC3A1, SLC48A1, SLC66A1LP,
SLC7A2, SLC8A1, SLC9A4, SLCO1C1, SLIT2, SLIT3, SLITRK6, SMARCE1, SMIM10, SMIM15, SMOC2, SNCG, SNRPN, SNTB1, SOD3, SORL1, SOSTDC1, SPAG6, SPARC, SPINK8, SPTBN1, SRPRA, SRSF3, SSBP3, SSC5D,
SSMEM1, SSPN, SSTR1, SSX2IP, ST18, ST8SIA4, STAC, STAMBPL1, STARD9, STAT4, STK17A, STK26, STK32B, STRC, STUM, SULF1, SULT1C4, SUOX, SUPT20H, SUSD2, SUSD5, SVBP, SVEP1, SYNE1, SYNE2,
SYNPO2, SYT11, SYT12, SYT16, SYTL2, TACR1, TAOK1, TAX1BP1, TBX18, TBX19, TBX2, TCEAL7, TCF21, TCF4, TCF7L1, TCIM, TDRD9, TEAD1, TEK, TENM4, TET1, TEX38, TFDP3, TFEB, TGIF1,
TGIF2, THSD1, THSD7B, TIE1, TIMP2, TLCD5, TM4SF18, TM4SF4, TMEM14A, TMEM165, TMEM182, TMEM185A, TMEM200B, TMEM242, TMEM255A, TMEM273, TMEM35A, TMEM41B, TMEM45A, TMEM47, TMOD2, TMPRSS11B, TMPRSS3, TMSB4X, TNFSF10,
TNFSF12, TNIP1, TNKS, TNNT3, TNS2, TNS3, TNXB, TOMM7, TPPP3, TPST2, TRAPPC3L, TRIL, TRIM49, TRIM49C, TRIO, TRPC1, TRPC6, TSHZ3, TSKS, TSPAN11, TSPAN12, TSPAN18, TSPAN2, TSPAN4, TTC8,
TXLNB, U2SURP, UBA3, UBA7, UBAC2, UGT1A3, UGT1A4, UGT1A5, UNKL, USHBP1, USP30, UTP4, UTY, UVRAG, VASH1, VEGFB, VEGFD, VGLL3, VIM, VIP, VIT, VPS13B, VSTM4, VWA2, VWC2L,
VWF, WDTC1, WFDC11, WSCD2, WTIP, XAF1, XKR4, XPC, YJU2, ZBED8, ZBTB40, ZBTB49, ZBTB7C, ZC2HC1A, ZC3H13, ZC3H18, ZDHHC15, ZEB2, ZFAND4, ZFHX4, ZFP69B, ZFPM2, ZMYND8, ZNF175, ZNF232,
ZNF280D, ZNF385D, ZNF423, ZNF438, ZNF488, ZNF521, ZNF524, ZNF780A, ZNF781, ZNF844, ZSCAN26, ZXDA, ZXDB, ZXDC, ZZEF1
